Disease: Ayme-Gripp syndrome
Species: Drosophila melanogaster
Database: Alliance of Genome Resources disease annotations
Description: A syndrome characterized by congenital cataracts, sensorineural hearing loss, intellectual disability, seizures, brachycephaly, a distinctive flat facial appearance, and reduced growth that has material basis in heterozygous mutation in MAF on chromosome 16q23.2.
Identifier: DOID:0111688
Synonyms: AYGRP; congenital cataracts with sensorineural deafness, Down syndrome-like facial appearance, short stature, and mental retardation
Parent terms: is a autosomal dominant disease; is a sensorineural hearing loss; is a intellectual disability; is a syndrome; is a cataract; is a Facies; is a Growth Disorders
Evidence codes: IEA electronic annotation

Associated genes (1):
- tj (traffic jam): implicated via orthology, IEA based on MAF (Hsa)
